Organism: Candidozyma auris
Source: Gene Ontology annotations
Aspect: molecular function
Evidence codes: IEA electronic annotation

Genes annotated directly (2):
- CJI97_002136: enables, IEA
- CJI97_002753: enables, IEA

GO term: RNA-directed DNA polymerase activity
Catalysis of the reaction: a 2'-deoxyribonucleoside 5'-triphosphate + DNA(n) = diphosphate + DNA(n+1); RNA-template-directed extension of the 3'-end of a DNA strand by one deoxynucleotide at a time.
Identifier: GO:0003964
Parent terms: is a DNA polymerase activity
